maprotiline
Homo sapiens, DSigDB

Evidence: ChEMBL activity

Targets (8):
- CYP1A2 (cytochrome P450 family 1 subfamily A member 2)
- CYP2C9 (cytochrome P450 family 2 subfamily C member 9)
- CYP2D6 (cytochrome P450 family 2 subfamily D member 6 (gene/pseudogene)): AC50 3981.07 nM; Potency 3981.1 nM; AC50 12589.2 nM; Potency 12589.3 nM
- CYP3A4 (cytochrome P450 family 3 subfamily A member 4): AC50 3162.28 nM; AC50 2511.89 nM; Potency 3162.3 nM; Potency 2511.9 nM
- DRD1 (dopamine receptor D1): Potency 11220.2 nM; Potency 2238.7 nM
- MTOR (mechanistic target of rapamycin kinase): Potency 521.2 nM
- TP53 (tumor protein p53): Potency 31622.8 nM
- TSHR (thyroid stimulating hormone receptor): Potency 39810.7 nM
